Organism: Xenopus laevis
Source: Alliance of Genome Resources disease annotations
Evidence codes: IEA electronic annotation

Associated genes (1):
- brdt.S (bromodomain, testis-specific S homeolog): implicated via orthology, IEA based on BRDT (Hsa)

Further genes annotated to more specific terms (2):
- fshb.S (follicle stimulating hormone subunit beta S homeolog)
- fshb.L (follicle stimulating hormone subunit beta L homeolog)

Disease: oligospermia
A male fertility issue defined as a low sperm concentration in the ejaculate.
Identifier: DOID:14228
Synonyms: hypospermatogeneses; hypospermatogenesis; Low Sperm Count; low sperm counts; oligozoospermia
Parent terms: is a male infertility
Child terms with annotated genes: hypogonadotropic hypogonadism 24 without anosmia (2)
